Organism: Dictyostelium discoideum
Source: Gene Ontology annotations
Aspect: biological process
Evidence codes: IBA biological aspect of ancestor

Genes annotated directly (1):
- DDB_G0287079 (hypothetical protein): involved in, IBA

Further genes annotated to more specific terms (4):
- DDB_G0289183 (hypothetical protein)
- gtpbp3 (GTP-binding protein 3)
- trmt5 (tRNA -methyltransferase)
- trmu (tRNA -methyltransferase)

GO term: mitochondrial tRNA modification
The covalent alteration of one or more nucleotides within a mitochondrial tRNA molecule to produce a mitochondrial tRNA molecule with a sequence that differs from that coded genetically.
Identifier: GO:0070900
Parent terms: is a tRNA modification; is a mitochondrial tRNA processing; is a mitochondrial RNA modification
Child terms with annotated genes: mitochondrial tRNA wobble uridine modification (3); mitochondrial tRNA methylation (1); mitochondrial tRNA thio-modification (1)
